Organism: Homo sapiens
Source: miEAA, NPInter precursor

microRNAs (2):
- hsa-mir-196a-2
- hsa-mir-222

microRNA set: RAD18
